Organism: Mus musculus (genes given as human orthologs)
Source: Harmonizome dataset MPO Gene-Phenotype Associations
Set type: phenotype
Association: gene-phenotype associations from phenotyping studies of knockout mice
Measurement: association by various assays depending on phenotype

Genes (632):
IL1B, G0S2, CXCL14, CARTPT, HSD11B2, DDI2, TIPARP, CDK4, AHR, SQSTM1, LEPROT, SIX5, MEX3C, PROP1, SLC5A10, PPARG, ESR1, ALOX5, PGR, CYP27B1, KCNJ11, MARK4, KCNE2, RLN3, RBMS1,
FGF21, PRKAA2, NR3C1, NOS2, VDR, PTGER1, CLEC2D, PLEKHA1, CD38, AVP, KISS1R, SLC4A5, INHA, TP53, CDKAL1, ACVR2A, FOXE1, OSMR, SLC9A3, HIF1AN, APOA2, PRKCI, PIK3R1, LPIN1, SIRT6,
AHSG, USH1C, TAF4B, ATXN2, NMUR2, KL, IGF1, DPP4, CYP17A1, FZD4, FSHB, KCNE3, CD36, PCYT1B, CYP11B2, SLC34A1, LRP2, CYP11B1, GPD2, DIO3, PPARGC1A, CDKN1B, MC2R, FABP4, NR1H4,
DKK3, SLC30A8, KLC2, ADIPOQ, VIPR2, SLC2A4, GCG, AGTR2, MAPK13, NCOA3, CIDEC, G6PC3, PAX6, PLAT, PLK4, INHBB, TLR2, PRKAR2B, CACNA1E, WWOX, NPY4R, CYB5R4, AKR1C3, RPS6KB1, DDR2,
LHX9, SST, DNAJC3, SOCS3, REN, CACNA1B, MYO7A, MLXIPL, TCF7L2, CORT, RPS6KA3, RAPGEF3, VAV2, CHD7, CRTC1, ACD, NEIL1, TLR5, ZEB1, ILDR2, EIF4EBP1, SLC39A14, SLC16A2, EIF2S1, CDO1,
GCM2, CCKBR, NR2F2, SEC61A1, NMU, MAOA, B4GALT1, SIK3, LIPC, LIF, INHBA, PROX1, SIGLEC15, SCG5, JUND, HRH3, AKAP5, IL10, MEN1, POU1F1, TRAF3, GNRH1, DRD3, OAT, PNLIP,
CGA, MIR184, THRA, CBX6, INPPL1, ONECUT1, FOXL2, PIK3CB, SIRT1, AKT1, MBOAT4, HADHA, FSTL3, SLC16A1, ATP1A1, RAI1, CRBN, CHST8, GPRC6A, PEDS1, SAFB, SLC19A2, SLC12A1, LIPA, SLC27A5,
SAMD4A, NR5A2, SERPINA6, LMNA, CRH, AGT, ADRA1B, AKT2, CLCN7, MSTN, GHSR, LCMT1, BAG3, FAM3B, DDX20, GPBAR1, LIPE, CIDEB, LAMA2, FFAR2, CRYM, MGAM, PTGS1, SLC6A19, KISS1,
GATM, HMGA1, FKBP5, PIK3R2, GCK, PFKM, GHRH, LHCGR, TRHR, HDC, SSTR2, ACACB, CAMKK2, OPRM1, ALMS1, SORBS1, SRGAP3, AGRP, COL5A3, THRB, CNR1, APOE, GSK3B, SLC26A3, FOXN1,
CSHL1, PMCH, GCGR, SLC4A4, FTO, CBS, PRL, UCN3, TNF, XPA, OMA1, LHX3, INSL5, NCOR1, RUNX2, STAT3, TLR4, SMPD3, KMT2B, PEPD, RNLS, ITPRID2, FFAR4, TYK2, GPR39,
PDE3B, MGLL, GPER1, TTR, LDLR, ACSBG1, FGF23, EPAS1, BGLAP, NTRK2, ATP4B, TUT4, TSHR, SLC2A2, DRD2, SUCO, TG, CCDC80, GYS2, MOGAT2, ADIPOR1, PLSCR3, GNAO1, CPE, CYBA,
SLC5A2, PSAP, ESR2, GRID2, ANXA1, ADRM1, IKBKE, DGAT1, RIMS2, PRKAB1, FANCL, FABP5, NOS3, BRAF, JAK1, C5AR2, TERF2IP, PDE10A, TPH2, HRH1, MBD5, OCA2, CREBBP, PTPRS, EGR1,
FKBP4, PTH1R, AMH, WHRN, ACTB, ADCYAP1R1, KPTN, PRLR, EDN2, MED1, PLIN1, CSF2, NPBWR1, ACSS1, CRTC2, AVPR1B, WNK4, ASIP, STK39, PDK4, SGK1, GLIS3, TCIRG1, PCBD1, SULT1E1,
MGP, AFP, SIDT2, ABCA1, PRLHR, PDE8B, HMGN3, SSTR5, POR, NKX2-1, TACR1, SLC6A2, PYY, CRHR1, NPAS2, NPY2R, KCNK3, ANGPTL6, IAPP, FOXA1, CDKN2C, WRN, TPO, ZBTB20, GPR26,
HAP1, CLOCK, VPS54, KLB, STX4, BSCL2, AQP7, KCNA3, TBC1D1, CLDN16, OPA3, SAT1, FOXO3, SCNN1B, PPARA, NPY1R, H6PD, ATF4, RASGRF1, PNRC2, PASK, GABBR1, GALNT3, CUX1, HMGN1,
GHRHR, PAX8, PDPK1, FFAR1, SOCS2, CYP19A1, LOC102723475, IP6K1, BBS12, ADCYAP1, SPP1, OTX1, MARK3, NR3C2, CDKN2D, ERCC1, PNPLA2, ATP4A, NR0B2, CLDN7, DOK1, VGF, NPR1, PSEN1, SERTAD2,
PTPN1, GCKR, HOXA5, PITPNA, WFS1, CSF1, BSND, GCNT4, KLF15, HTR2C, ADIPOR2, SCT, MAPK8, MARK2, MTOR, HADH, VAV3, SGPL1, PLA2G1B, UCN, SOX4, HNF1A, TFAP2B, PLA2G10, UTP14C,
AR, GIPR, SNX5, CHST10, PDC, ATP5F1A, PTGER3, PCMT1, IGF2, PLIN2, GTF2IRD1, C3, FFAR3, PIP4K2B, PRKAB2, OTX2, ANK1, UBB, TRPV4, GNAS, NPY6RP, LRP5, AZIN2, IDE, NCOA1,
RBM4, GNRHR, BDNF, FSHR, GLP1R, DUOX2, MIER1, ILDR1, SERPINA12, FOXO1, NHLH2, STEAP4, TPST2, KHDRBS1, LATS1, GHR, GNG7, SRA1, DHCR7, IGF2R, NPC1, HMX2, KPNA1, TMEM64, E2F1,
BRD2, SOD1, EIF2AK3, PDYN, SIRT3, DIO1, CEBPA, LGALS12, SLC9B2, IL1R1, GHRL, ADCY3, SH2B2, WDTC1, NR2C2, BMAL1, COL1A1, CRTC3, ARRDC3, HPGD, UBE2Q1, SPR, MRAP2, MGAT4A, PREP,
IRS1, GALC, STAT5B, DHH, PRKG1, LIN28A, HMX3, LEP, CAND2, PHOX2A, CACNA1D, GAL, CPT1C, MC4R, INPP5K, CASR, KCNB1, PROKR2, BRS3, CEACAM1, DBH, GDF9, INSR, TGM2, CAV1,
SELENOM, HRH2, NOS1, PTDSS2, NR1H3, CTF1, IFITM1, IGFBP3, LCLAT1, SERP1, PIK3CA, KCNQ1, AGPAT2, DLG4, INS, RPS6, PRLH, MCHR1, TIMP1, SLC25A13, MIR375, VIP, TRH, TXNIP, SLC2A8,
SLC23A2, DMBX1, ALX3, MCOLN1, EGLN3, SDC3, SLC13A5, BBS1, MKKS, CCL13, PCSK2, IL6ST, SLC5A1, WDR37, SCTR, LY6E, TGFB1, GNG3, NPEPPS, FABP1, APOC3, HSD11B1, TUB, SIM1, GPR68,
STAR, NKX6-3, UCP1, CHGA, FRK, NCOR2, MRC1, CBL, UCN2, NQO1, ZBTB16, LEPR, MAPK8IP1, NPPA, BBS4, NPY5R, GUCY2C, TNKS, SCD, PPP1R3C, PTTG1, DIO2, BAD, IRS2, MAFA,
ANKRD11, MAGEL2, CEBPB, GPAM, GPR3, AVPR1A, CAVIN1, KDM3A, PDX1, PTGS2, BCL2L2, CYP11A1, HTR1A, TBX19, ZMPSTE24, PCSK1, PRKAA1, SLC13A1, POMC, LHB, FABP2, SRY, KIT, ANKRD26, TBC1D4,
MC3R, CHRM3, CERS6, GAST, BCAT2, SGMS1, NEDD4L

Set: abnormal circulating hormone level
any anomaly in the blood concentration of any of the chemical substances that have specific regulatory effects on the activity of a certain organ or organs; originally applied to substances secreted by various endocrine glands and transported in the bloodstream to the target organs, it is sometimes extended to include substances that are not produced by the endocrine glands but that have similar effects (Mammalian Phenotype Ontology, MP_0005418)
Link: http://www.informatics.jax.org/searches/Phat.cgi?id=MP:0005418
